Disease: familial hemiplegic migraine 3
Species: Saccharomyces cerevisiae S288C
Database: Alliance of Genome Resources disease annotations
Description: A familial hemiplegic migraine that has material basis in heterozygous mutation in SCN1A on 2q24.3.
Identifier: DOID:0111183
Synonyms: familial hemiplegic migraine, type 3; FHM3; MHP3
Parent terms: is a familial hemiplegic migraine
Evidence codes: IEA electronic annotation

Associated genes (1):
- CCH1 (calcium channel protein CCH1): implicated via orthology, IEA based on SCN1A (Hsa)
